Organism: Xenopus laevis
Source: Xenbase phenotype annotations

Genes whose perturbation gives this phenotype (4):
- kmt5c.L (lysine (K)-specific methyltransferase 5C L homeolog): morpholino injection PMID:37116939
- kmt5b.L (lysine methyltransferase 5B L homeolog): morpholino injection PMID:37116939
- kmt5c.S (lysine (K)-specific methyltransferase 5C S homeolog): morpholino injection PMID:37116939
- kmt5b.S (lysine methyltransferase 5B S homeolog): morpholino injection PMID:37116939

Phenotype: abnormal ciliary axoneme morphology
Any unspecified morphological anomaly of the ciliary axoneme, such as, for example, abnormal shape or colour.
Identifier: XPO:0103129
Synonyms: abnormal morphology of ciliary axoneme
